Organism: Homo sapiens
Source: ChEA3, ENCODE ChIP-seq library
Content: genes bound by the factor in one ENCODE ChIP-seq experiment

Putative targets (2679):
AAGAB AARS2 AATF ABCA17P ABCA7 ABCA9 ABCB8 ABHD10 ABHD12 ABHD13 ABHD17C ABHD2 ABHD3 ABHD8 ABI1 ABI2 ABR ABRAXAS2 ACAA1 ACAA2 ACAD10 ACAD9 ACADSB ACBD5 ACCS
ACKR3 ACO2 ACOT4 ACOT7 ACOT8 ACP6 ACSF3 ACSL3 ACTG1 ACTR2 ACTR3C ACTR6 ACYP1 ADAM17 ADAM22 ADAM28 ADAMTS6 ADARB2 ADAT2 ADGRD1 ADGRE3 ADGRE5 ADGRG5 ADNP2 ADO
ADPGK ADPRS ADSL ADSS2 AFF1 AFF3 AFF4 AFG1L AFG2A AFMID AGA AGAP2 AGBL2 AGGF1 AGPS AGTRAP AICDA AIMP1 AIMP2 AIP AKAP17A AKAP5 AKAP8L AKR1B15 ALDH1B1
ALDH4A1 ALDOA ALG1 ALG10B ALG13 ALG2 ALG5 ALG9 ALKBH4 ALOXE3 AMACR AMDHD2 AMIGO3 AMPD2 AMZ2P1 ANAPC10 ANAPC2 ANGEL1 ANGPTL6 ANKLE1 ANKRD13C ANKRD13C-DT ANKRD16 ANKRD26P3 ANKRD27
ANKRD31 ANKRD34A ANKRD39 ANKS3 ANLN ANO8 ANO9 ANP32A ANP32B AP1B1 AP1G1 AP1S2 AP1S3 AP2B1 AP2S1 AP4B1 AP4E1 AP4M1 APAF1 APBA3 APBB3 APH1A APOBEC3C APOBEC3F APOBEC3G
APOBR APOL1 APOL6 AQP11 AQR ARAF AREL1 ARFGAP1 ARFGEF1 ARFIP2 ARHGAP11A ARHGAP17 ARHGAP18 ARHGAP24 ARHGAP30 ARHGAP31 ARHGEF17 ARHGEF28 ARHGEF5 ARL13B ARL16 ARL4A ARL5B ARL8B ARMC7
ARMC8 ARPC3 ARPC4 ARPC4-TTLL3 ARRDC2 ARSG ARSJ ARV1 ASB6 ASB8 ASCC1 ASCC3 ASF1A ASH2L ASPH ASPM ASTE1 ATAD2 ATF6 ATG4B ATG4C ATG9A ATL2 ATL3 ATN1
ATP13A1 ATP2C1 ATP5F1A ATP5F1D ATP5F1E ATP5MC2 ATP5MF ATP5MF-PTCD1 ATP5MG ATP5PD ATP6V0B ATP6V1C1 ATP6V1D ATP6V1E1 ATP6V1F ATP6V1G1 ATP6V1G2 ATP6V1H ATPAF2 ATPSCKMT AUP1 AURKAIP1 AXDND1 B3GALNT2 B3GALT4
B3GAT3 B4GALT7 B9D1 BAG4 BAG5 BATF BATF2 BBS10 BBS4 BBS7 BCAS2 BCAS4 BCKDHA BCKDHB BCL10 BCL7B BDH2 BDNF-AS BDP1 BECN1 BEGAIN BIRC3 BIRC5 BLK BLNK
BLOC1S5 BLOC1S5-TXNDC5 BLZF1 BMS1P4 BNIP1 BOD1L1 BOLA1 BORCS5 BPGM BPNT1 BRD1 BRD3OS BRF2 BRIP1 BRMS1 BRMS1L BRWD1 BSG BST2 BTBD1 BTBD10 BTBD3 BTF3 BTG3 BTK
BTN2A1 BUB1B BUD13 BZW1 C1D C2CD4A C5AR1 CALCOCO2 CALCRL CALM1 CAMLG CAMTA2 CANT1 CAP1 CAPG CAPRIN1 CAPRIN2 CARD9 CARS1 CASD1 CASP4 CASP8 CASP9 CASTOR3P CAV1
CCAR2 CCDC102B CCDC117 CCDC121 CCDC126 CCDC127 CCDC13 CCDC142 CCDC144BP CCDC150 CCDC154 CCDC157 CCDC51 CCDC57 CCDC6 CCDC69 CCDC74A CCDC74B CCDC83 CCDC85C CCDC87 CCDC88B CCDC9 CCDC90B CCDC97
CCL3 CCL3L1 CCL3L3 CCNB1 CCNB1IP1 CCND3 CCP110 CCR6 CCR7 CCT6B CCT7 CD101 CD164 CD19 CD1D CD244 CD274 CD28 CD320 CD37 CD46 CD48 CD58 CD69 CD70
CD74 CD79A CD86 CDADC1 CDC20B CDC25B CDC26 CDC42 CDC42SE2 CDC5L CDCA5 CDCA7L CDK9 CDKAL1 CDKN2D CDKN3 CDS2 CEACAM1 CEACAM19 CEBPZ CELF1 CENPF CENPP CENPQ CENPW
CEP112 CEP120 CEP126 CEP135 CEP152 CEP192 CEP295 CEP350 CEP43 CEP63 CEP76 CEP78 CEP83 CEP97 CEPT1 CERT1 CFAP251 CFAP52 CFAP53 CFAP57 CFDP1 CFL1P1 CFL2 CFP CGAS
CGB1 CGB2 CGGBP1 CHAF1A CHCHD1 CHCHD3 CHCHD7 CHD2 CHD6 CHD8 CHEK2 CHMP4C CHORDC1 CHRNA6 CHST4 CHST7 CHUK CHURC1 CHURC1-FNTB CIAO1 CIAO3 CIITA CIP2A CKAP4 CKLF
CKLF-CMTM1 CLCF1 CLCN7 CLDND1 CLEC16A CLEC17A CLEC2D CLK1 CLK2 CLN5 CLNS1A CLOCK CLPX CLTC CMPK2 CMTM3 CMTM7 CMTR1 CMTR2 CNIH1 CNNM4 CNOT2 CNOT4 CNP CNPPD1
CNPY4 CNR2 CNTROB COA5 COA7 COASY COCH COG2 COG5 COG6 COG7 COG8 COIL COL22A1 COL6A4P1 COMMD9 COMTD1 COP1 COPG1 COPS7A COPS9 COQ10A CORO1C COX16 COX4I2
COX7B CPA4 CPNE4 CPS1 CPSF1 CRACR2A CRADD CRBN CREB3 CREB3L1 CREB3L4 CRIP1 CRK CRLF2 CRLF3 CRY2 CRYM CRYZL1 CS CSF1 CSKMT CSNK1D CSRNP2 CST3 CT45A2
CT45A3 CTDSP2 CTNNB1 CTPS1 CTSA CTSH CTTN CTU1 CUEDC2 CUL7 CWC15 CWC25 CWF19L1 CXCR3 CXCR5 CXXC4 CYB561 CYB561D1 CYB561D2 CYB5D2 CYBB CYP4F35P CYP4V2 CYRIB CYSLTR1
CYTH2 CYTOR DAAM1 DANCR DAP DAPP1 DBF4 DBI DCAF10 DCAF16 DCAF5 DCAKD DCBLD1 DCK DCLRE1C DCP1A DCP1B DCTN5 DDB2 DDHD1 DDI2 DDOST DDX18 DDX19A DDX46
DDX47 DDX50 DDX6 DELE1 DENND1C DENND3 DEPDC4 DGAT1 DGUOK DHFR DHRS1 DHRS4 DHX33 DHX34 DHX38 DHX58 DHX8 DIAPH3 DIDO1 DLEC1 DLG4 DLGAP1-AS1 DLGAP5 DLL1 DLL3
DLST DMAC2 DMXL2 DNA2 DNAAF10 DNAAF11 DNAI3 DNAJB2 DNAJC1 DNAJC11 DNAJC17 DNAJC2 DNAJC8 DNAL1 DNASE2 DNLZ DNM1P46 DNMBP DNMT3A DNTTIP2 DOCK2 DOK3 DPCD DPF2 DPH2
DPH7 DPM3 DPP3 DPP8 DPP9 DPY19L4 DPYD DRAM1 DRC2 DRC3 DRC4 DRC9 DRG2 DSE DSTYK DTD1 DTNA DTWD1 DUS2 DUSP12 DUSP14 DUSP15 DUSP18 DUSP22 DUSP4
DUT DVL2 DYM DYNC1I2 DYNC2I1 DYNLRB1 DYRK3 E2F7 E4F1 EBF1 EBI3 ECD ECE2 ECH1 ECHDC2 ECI1 ECM2 EDA2R EDARADD EDC4 EDEM1 EDEM2 EEF1A1 EEF1AKMT1 EEF1B2
EEF1DP3 EEF1G EEPD1 EFL1 EFNA4 EFR3B EHD3 EID2B EIF1AD EIF1B EIF1B-AS1 EIF2A EIF2AK2 EIF2AK3 EIF2AK4 EIF2D EIF3C EIF3I EIF4A2 EIF4B EIF4E1B EIF4EBP2 EIF4G1 EIF6 ELAPOR2
ELOF1 ELOVL5 ELP2 EMC3 EMP1 ENC1 ENDOV ENO1 ENO3 ENOSF1 ENPP4 ENTPD5 ENTPD6 EP300 EP400 EPB41 EPHB1 EPN1 EPRS1 EPSTI1 ERAP1 ERBIN ERCC6L2-AS1 ERGIC1 ERLIN2
ERMAP ERMP1 ERV3-1 ESF1 ESPL1 ESYT2 ETAA1 ETF1 ETV3L ETV5 ETV7 EVC EWSR1 EXD2 EXD3 EXOC1 EXOSC2 F11R F2RL3 F5 FAABTP FAAH2 FABP5 FAF2 FAHD2B
FAIM FAM114A2 FAM120AOS FAM120B FAM131A FAM133B FAM135A FAM13A FAM149B1 FAM161B FAM162A FAM185A FAM204A FAM24B FAM3C FAM47E FAM66A FAM66C FAM66D FAM66E FAM8A1 FAM90A1 FAN1 FANCC FANCF
FAS FASN FASTKD1 FASTKD3 FBXL12 FBXL20 FBXL3 FBXL8 FBXO25 FBXO28 FBXO31 FBXO4 FBXO45 FBXO46 FBXW5 FCER2 FCF1 FCGR2B FCGR2C FCHO1 FCHO2 FDFT1 FDX1 FDX2 FGD2
FGF17 FGF7P3 FGF7P6 FGF9 FHIT FILIP1 FIP1L1 FIS1 FITM2 FKBP11 FKBP1A FKBP1A-SDCBP2 FKBP2 FKBP3 FKBP7 FKBPL FLAD1 FLCN FLNB FLOT2 FLT3LG FMR1 FOXA3 FOXO1 FPGT
FPGT-TNNI3K FRA10AC1 FRG1 FRMD4B FRMD5 FRS2 FSCN1 FSIP1 FTO FUS FYCO1 G0S2 GAB1 GADD45GIP1 GALK1 GALK2 GALM GALNT4 GAR1 GATAD1 GBA1 GBA1LP GCC1 GCN1 GCNT2
GCSAM GDAP1 GDE1 GEM GEMIN7 GEMIN8 GET1 GFI1 GFOD2 GGA1 GGA2 GGCX GGNBP2 GHITM GHRL GIGYF2 GIN1 GINS3 GIPR GIT2 GLB1 GLCCI1 GLE1 GLO1 GLUL
GLYCTK GMFB GMPPA GNA15 GNAI3 GNAS-AS1 GNPAT GNS GOLGA4 GOLGA5 GOLGA6A GOLGA6B GOLGA6C GOLGA6L10 GOLGA6L5P GOLGA6L9 GOLIM4 GOLM2 GON4L GORAB GOT2 GPAA1 GPALPP1 GPAM GPATCH3
GPM6A GPR132 GPR15 GPR171 GPR18 GREM2 GRIN2A GRPEL1 GRPEL2 GRSF1 GSAP GSK3B GSR GSTK1 GSTM1 GSTM4 GSTO2 GTF2A1 GTF2B GTF2H2 GTF2H2B GTF2H2C GTF2H2C_2 GTF3A GTF3C2
GTF3C3 GTF3C5 GTPBP4 GUK1 GUSB GUSBP2 GUSBP3 H2AC17 H2BC10 H2BC9 H3C1 H3C10 H3C11 H3C12 H3C3 H3C7 H4C1 H4C11 H4C14 H4C15 H4C3 H4C4 H4C9 HACD3 HACD4
HACL2 HAGH HARS1 HARS2 HAUS2 HAUS3 HAUS5 HAUS8 HAVCR2 HBP1 HCAR3 HCFC1R1 HCFC2 HCG11 HCG18 HCG25 HEATR5B HEBP2 HELZ2 HEMK1 HERC2 HERC2P2 HERC2P3 HEXIM2 HGH1
HGS HGSNAT HHIP HIBADH HIF1AN HIGD2B HIPK3 HIRA HIRIP3 HIVEP2 HLA-E HLA-H HLA-L HLTF HMGA1 HMGCL HMGCS1 HMGN5 HMGXB3 HMHB1 HMOX1 HMOX2 HMSD HNRNPA1L2 HNRNPAB
HOXA1 HPCAL1 HPS1 HPS3 HPS6 HS3ST1 HSD17B12 HSP90AA1 HSPA2 HSPA8 HSPB1 HTT-AS HUS1 HVCN1 HYCC1 IARS2 ICAM3 ID2 IDH2 IDI1 IDO1 IER3 IER3IP1 IER5L IFI35
IFI44 IFI44L IFNLR1 IFRD2 IFT122 IFT20 IFT22 IFT25 IFT46 IFT88 IGF1 IGFLR1 IL10RA IL12RB1 IL17RA IL18BP IL1RAP IL2RB IL6R IL6ST IL7 ILK ING4 ING5 INO80B
INO80B-WBP1 INO80C INO80E INPP5A INSYN2B INTS12 INTS2 INTS9 IP6K2 IPO4 IPO7 IPO8 IQCE IQCH IRAG2 IRAK1BP1 IRAK3 IRF1 IRF2 IRF3 IRF5 IRF8 ISCA1 ISCU ISG15
ITFG2 ITGA4 ITGAL ITGAM ITGB1 ITGB1BP1 ITGB2 ITGB7 ITPR2 ITPRID2 ITSN2 IVNS1ABP JADE1 JAGN1 JAK3 JAKMIP1 JAML JDP2 JMJD1C JMJD4 JMJD8 JPT1 JPX KARS1 KAT2A
KAT2B KAT5 KBTBD4 KBTBD7 KCND2 KCNMB3 KCNN3 KCTD11 KCTD16 KCTD9 KDELR1 KDM1A KDM5A KDM5B KIAA0319 KIAA0825 KIAA1143 KIAA1328 KIAA1586 KIF15 KIF18B KIF21B KIF3A KIF6 KIFBP
KIR3DX1 KLC1 KLC2 KLF10 KLHDC3 KLHDC4 KLHL20 KLHL27 KLHL7 KLK1 KLLN KMT5A KPNA3 KPTN KRABD4 KRAS KREMEN2 KRTCAP2 KSR1 L3MBTL2 LACC1 LACTB LAGE3 LAMP1 LAMP3
LAP3 LAPTM5 LARS1 LARS2 LBH LBR LCK LCMT2 LCP1 LDAF1 LEKR1 LEMD3 LENG1 LEO1 LGALS12 LGALS3BP LGALS9 LGALS9B LGALS9C LHX2 LILRA2 LILRA4 LIN52 LINC00114 LINC00235
LINC00309 LINC00336 LINC00421 LINC00471 LINC02389 LIPA LIPH LITATS1 LIX1L LLPH LMCD1 LNX2 LOH12CR2 LONP2 LPXN LRCH3 LRIG2 LRP10 LRPAP1 LRR1 LRRC1 LRRC27 LRRC40 LRRC42 LRRC46
LRRC58 LRRC59 LRRC8D LRRFIP2 LRRIQ3 LRRK2 LRRTM3 LRSAM1 LRWD1 LSG1 LSM3 LSP1 LSS LTN1 LUC7L LUZP6 LY6K LY9 LYL1 LYPLAL1 LYRM7 LYSMD1 LZTFL1 M6PR MACC1
MAEA MAF1 MAGEB4 MAGOHB MAN1A2 MANBAL MANEA MAP3K8 MAP4K1 MAPK14 MAPKBP1 MAPT MARK3 MARS1 MASTL MAVS MAX MB21D2 MBD2 MBIP MBLAC2 MBOAT1 MBTPS2 MCAT MCCC1
MCCC2 MCFD2 MCL1 MDH1 MDH2 MDM4 MDP1 ME2 MEAK7 MED17 MED18 MED20 MED21 MED23 MED4 MED6 MED8 MEF2A MEF2B MEGF8 METAP2 METTL1 METTL15 METTL17 METTL2A
METTL2B METTL3 METTL4 METTL5 METTL6 MFAP1 MFAP3 MFGE8 MFNG MGAT2 MGAT4B MGST2 MIA MICAL1 MICAL3 MIEF1 MIEF2 MIF4GD MIGA1 MINDY1 MINDY3 MINK1 MIR1204 MIR1322 MIR1539
MIR18A MIR1915 MIR196A1 MIR2277 MIR23A MIR3175 MIR3178 MIR3188 MIR3662 MIR3939 MIR4322 MIR4427 MIR4434 MIR4449 MIR4453 MIR4513 MIR4515 MIR4522 MIR4647 MIR4651 MIR4655 MIR4710 MIR4728 MIR4741 MIR4750
MIR4767 MIR564 MIR639 MIR766 MIR933 MIRLET7I MKS1 MLF2 MMACHC MMP7 MMS19 MMUT MNAT1 MOB1B MORC3 MORF4L1 MORN5 MOSPD3 MPHOSPH8 MPV17 MPV17L2 MREG MRFAP1 MRFAP1L1 MRM1
MRM3 MROCKI MRPL12 MRPL16 MRPL19 MRPL2 MRPL3 MRPL34 MRPL37 MRPL38 MRPL39 MRPL40 MRPL50 MRPL51 MRPL9 MRPS14 MRPS15 MRPS16 MRPS2 MRPS25 MRPS34 MRPS35 MRPS5 MRS2 MS4A7
MSANTD4 MSL2 MSMO1 MSRB1 MSRB2 MTCH2 MTF2 MTFMT MTG1 MTHFD1 MTHFD1L MTHFD2L MTHFS MTIF2 MTIF3 MTMR4 MTMR6 MTMR9 MTPN MTRF1 MTRNR2L8 MTRR MTX2 MUL1 MUS81
MUTYH MX2 MYBPC2 MYCBP2 MYD88 MYL12A MYL5 MYL6B MYLIP MYO15B MYO19 MYO1E MZB1 MZT2A MZT2B N4BP1 NAA20 NAA38 NAALAD2 NACC2 NAF1 NAGLU NAMPT NANP NAPA
NAPEPLD NAPG NASP NAT10 NAT9 NAXD NBEAL2 NBPF10 NBPF11 NBPF15 NBR2 NCAPD2 NCAPH2 NCBP1 NCDN NCF1B NCF2 NCF4 NCKIPSD NCOA3 NCOA4 NCOA5 NCSTN NDC80 NDFIP1
NDOR1 NDST2 NDUFA10 NDUFA12 NDUFA13 NDUFA5 NDUFA7 NDUFA9 NDUFAB1 NDUFAF4 NDUFB10 NDUFS3 NDUFS8 NDUFV1 NDUFV3 NECAP2 NEIL2 NEK11 NEK2 NET1 NEURL2 NEUROG3 NFAT5 NFATC4 NFE2L2
NFKBIA NFKBIB NFKBIL1 NFKBIZ NFS1 NFX1 NFYC NGLY1 NGRN NHLRC4 NHP2 NIBAN3 NICN1 NINJ2 NIPA1 NIPAL3 NIPSNAP2 NKAP NLRP1 NLRP3 NMD3 NMNAT1 NMT1 NNT NOA1
NOAZFP NOB1 NOC3L NOC4L NOL12 NOL7 NOL8 NOL9 NOLC1 NOP10 NOP53 NOTCH1 NPM1 NPSR1-AS1 NQO2 NR3C1 NSA2 NSL1 NSMCE1 NSMCE2 NSMF NSRP1 NSUN3 NSUN5P1 NSUN5P2
NSUN6 NSUN7 NT5DC3 NUBP1 NUCLEOLIN NUDC NUDCD1 NUDCD3 NUDT17 NUDT19 NUDT2 NUFIP1 NUMB NUMBL NUP155 NUP214 NUP42 NUP43 NUP58 NUP85 NUP98 NUSAP1 NUTF2 NXPE3 OAS2
OASL OCIAD1 OCIAD2 ODF1 ODF2 ODF2L OFD1 OGT OIP5 OLFML2A OPA1 OPA3 OR2L13 ORAI3 ORC3 ORMDL3 OSBP OSBPL11 OSBPL8 OSCP1 OST4 OSTF1 OTUD5 OTUD7B OTULIN
OVCA2 OXA1L OXSM P2RX1 P2RX7 P2RY10 P2RY11 P2RY8 PA2G4 PAAF1 PABIR1 PABIR2 PABPC4 PACC1 PACRGL PACSIN2 PADI2 PAICS PAIP2 PAK2 PALB2 PAN2 PAPLN PAPOLG PAQR7
PARG PARL PARM1 PARP1 PARP8 PATJ PAX5 PBK PBLD PBX4 PBXIP1 PCDH15 PCDHGA11 PCDHGB3 PCED1A PCGF1 PCGF5 PCID2 PCK2 PCMTD1 PCSK4 PDCD11 PDCD2 PDCD7 PDCL3
PDGFRB PDIA4 PDP2 PDS5A PDXDC1 PDXDC2P PDXK PDXP PDZD9 PEX11A PEX12 PEX14 PEX3 PEX5 PEX6 PFAS PFDN4 PFDN5 PFKFB3 PFKM PFN4 PGAP2 PGBD1 PGBD4 PGGHG
PGK1 PGM2 PGPEP1 PHB2 PHF14 PHF20 PHF21A PHKB PHOSPHO1 PHYKPL PI16 PI4K2B PI4KB PIAS2 PIGG PIGK PIGL PIGT PIGW PIH1D2 PIK3C3 PIKFYVE PILRB PIM2 PIMREG
PIP4K2B PIP4K2C PIP4P2 PIR PISD PKD1 PKIA PKM PLAC8 PLAGL2 PLBD2 PLD6 PLEK PLEKHA1 PLEKHA6 PLEKHA8 PLEKHM3 PLIN3 PLP2 PLS1 PLSCR3 PMCH PMFBP1 PML PMM2
PMS1 PMS2 PMS2P3 PNKD PNPLA4 PNPT1 PNRC1 POC1A POC1B POC1B-GALNT4 POC5 POF1B POFUT3 POGZ POLD4 POLG POLI POLK POLQ POLR2B POLR2C POLR2F POLR2H POLR2J4 POLR3C
POLR3E POLR3K POMGNT1 POMP POMT1 PON2 POP5 POR POU2F2 PPA2 PPFIBP1 PPFIBP2 PPIA PPIB PPIL2 PPIL3 PPM1F PPM1K PPP1R15A PPP1R16B PPP1R21 PPP1R7 PPP1R8 PPP2R5E PPP3CB
PPP4R1L PPP4R2 PPP6C PQBP1 PRCD PRCP PRDX3 PRDX5 PRICKLE3 PRIM1 PRKAG1 PRKCB PRKCH PRKCSH PRL PRMT1 PRMT7 PRMT9 PRNP PROKR1 PRP4K PRPF3 PRPF38B PRPF39 PRPF4
PRR5 PRR9 PRXL2A PRXL2B PSENEN PSMA2 PSMB6 PSMB7 PSMC2 PSMC3 PSMC3IP PSMD12 PSMD4 PSMD8 PSME1 PSME2 PSME3 PSMG3-AS1 PSMG4 PSPC1 PSPH PSTPIP1 PTCD1 PTCD2 PTEN
PTER PTP4A1 PTPN22 PTPN23 PTPRC PTRH2 PUM1 PUS1 PUS3 PVT1 PXMP4 PXT1 PYCR2 QDPR QPCTL QTRT2 R3HCC1 R3HDM1 RAB14 RAB1A RAB29 RAB3D RAB3GAP2 RAB5C RABGEF1
RABGGTA RABGGTB RAC2 RAD18 RAD21-AS1 RAD50 RAD51AP1 RAD51B RAD52 RAD54L RALA RALB RANBP2 RANBP6 RAP2A RAP2B RAPGEF3 RARS2 RASA1 RASA2 RASA3 RASAL2 RASGRP1 RASSF5 RB1
RBAK RBBP8 RBKS RBM14 RBM14-RBM4 RBM19 RBM27 RBM28 RBM3 RBM34 RBM39 RBM4 RBM45 RBM48 RBM5 RBM6 RBMX RBPJ RCC1L RDH11 REC8 RECQL RECQL5 REEP4 REXO2
RFC2 RFC3 RFX2 RFX7 RFXANK RGL1 RGL2 RGP1 RGS1 RGS14 RHBDF2 RHEBL1 RHOC RHOG RHOH RHOQ RHOT2 RIDA RIF1 RILPL2 RIN1 RING1 RINT1 RIOK1 RMND1
RMND5A RNASE6 RNASEH2A RNF103 RNF115 RNF121 RNF13 RNF144B RNF149 RNF150 RNF166 RNF169 RNF207 RNF216P1 RNF25 RNF4 RNF43 RNF5P1 RNF8 RNFT2 RNMT RNPC3 RNPEP RNPS1 RNU11
RNU6ATAC ROMO1 RPAP3 RPF2 RPL10A RPL11 RPL12 RPL13 RPL23 RPL24 RPL26L1 RPL27A RPL29 RPL30 RPL34 RPL36 RPL36A RPL36A-HNRNPH2 RPL37 RPL37A RPL38 RPL4 RPL41 RPL5 RPL9
RPN2 RPP14 RPPH1 RPS15A RPS19 RPS2 RPS20 RPS21 RPS26 RPS27 RPS3 RPS4X RPS5 RPS6 RPS9 RPTOR RRAGA RRM1 RRN3 RRN3P3 RRP15 RSL24D1 RTCA RTN4 RUMY2
RUMY4 RUSC1-AS1 RWDD3 S100A6 S1PR4 SAA2 SAA2-SAA4 SAAL1 SAFB2 SAMD15 SAMD4A SAMD9L SAMM50 SAMSN1 SAP18 SAP30BP SAP30L SAR1B SARM1 SASH1 SASH3 SASS6 SAT1 SAXO2 SAXO6
SAYSD1 SCAI SCAMP3 SCARB2 SCD SCFD1 SCGB2A1 SCRN2 SCYL2 SDC4 SDCBP SDCCAG8 SDHC SDR39U1 SEC11A SEC11C SEC13 SEC14L1 SEC22A SEC22B SEC23B SEC23IP SECISBP2L SELENOI SELENOK
SELENOW SEM1 SEMA4B SEMA6A SEMA7A SENP2 SEPHS1 SEPTIN2 SEPTIN7P2 SEPTIN7P9 SESN2 SETD4 SETDB1 SETDB2 SETMAR SF3A2 SF3A3 SF3B3 SF3B5 SFI1 SFT2D3 SFXN3 SGF29 SGPP2 SGSM3
SH2D2A SH3GL1 SH3GLB1 SHARPIN SHB SHF SHKBP1 SHMT2 SHPK SHPRH SHROOM1 SIGLEC10 SIGLEC15 SIK2 SIKE1 SIRT4 SIRT5 SIRT6 SIT1 SIX5 SKA3 SKAP2 SKIC3 SKIC8 SKINT1L
SLAMF7 SLC12A2-DT SLC16A11 SLC16A3 SLC17A9 SLC1A1 SLC1A4 SLC1A5 SLC20A2 SLC22A4 SLC25A13 SLC25A15 SLC25A16 SLC25A19 SLC25A32 SLC25A38 SLC25A4 SLC25A44 SLC29A2 SLC2A3 SLC2A5 SLC2A6 SLC30A5 SLC35A2 SLC35B4
SLC35G1 SLC36A1 SLC36A4 SLC37A2 SLC37A4 SLC39A11 SLC39A3 SLC39A6 SLC3A2 SLC41A1 SLC46A3 SLC60A2 SLC75A1 SLC7A6OS SLC9A8 SLC9A9 SLC9D1 SLCO4C1 SLF1 SLFN12L SMAD2 SMARCA5 SMARCAL1 SMARCC2 SMARCD2
SMC4 SMC6 SMG6 SMG8 SMU1 SMYD2 SNAR-B1 SNAR-B2 SNAR-C1 SNAR-C2 SNAR-C3 SNAR-C4 SNAR-C5 SNAR-F SNAR-G2 SNAR-H SNHG1 SNHG11 SNHG20 SNIP1 SNORA71D SNORA80B SNORD93 SNRNP35 SNRNP70
SNRPB2 SNRPE SNU13 SNW1 SNX10 SNX11 SNX14 SNX3 SNX8 SOCS1 SOCS2 SOCS5 SOS1 SOWAHD SOX9 SP110 SP140 SP140L SP2 SP3 SPAG5-AS1 SPAG8 SPATA2L SPATA4 SPATC1
SPATS2 SPEF1 SPIB SPICE1 SPIN4 SPN SPNS1 SPR SPRY1 SPRYD3 SPRYD4 SRBD1 SRC SREK1IP1 SRP19 SRP72 SRP9 SRPRA SRPX2 SRRM3 SRSF11 SRSF4 SRSF9 SSH2 SSR1
SSR2 ST6GALNAC2 ST8SIA4 STAG1 STAG3L1 STAG3L2 STAG3L3 STAG3L4 STAP1 STARD10 STARD3 STARD4 STARD5 STAT1 STAT2 STIM2 STK10 STK11IP STK16 STK4 STMN1 STOML1 STOML3 STON1 STRAP
STX10 STX16 STX16-NPEPL1 STX18 STX18-AS1 STXBP4 STYXL1 SUGP1 SUMF1 SUMF2 SUPT16H SUPT7L SURF4 SUV39H2 SYAP1 SYMPK SYN1 SYNDIG1L SYNGR2 SYNJ2BP SYNJ2BP-COX16 SYNRG SYS1 SYS1-DBNDD2 SYTL1
TAB1 TAF11 TAF13 TAF1C TAF2 TAF4B TAF5 TAMM41 TANK TASOR TATDN2 TATDN3 TBC1D1 TBC1D10C TBC1D13 TBC1D2 TBC1D31 TBC1D8B TBCA TBCC TBCE TBKBP1 TBPL1 TBX21 TC2N
TCEA1 TCEANC TCHP TCIRG1 TCP11L2 TDG TEFM TENT5B TENT5C TEP1 TESK2 TEX22 TFAM TFRC TGDS TGFB1 TGM2 THAP7-AS1 THEM4 THOC1 THOC5 THSD1P1 THUMPD1 THYN1 TIAM1
TIGD4 TIMCC TIMM10 TIMM10B TIMM13 TIMM17A TIMM8B TIMMDC1 TLN1 TLR6 TLR7 TM2D2 TM7SF3 TMBIM1 TMC4 TMC6 TMC8 TMCO6 TMEM100 TMEM106A TMEM107 TMEM109 TMEM11 TMEM117 TMEM126A
TMEM128 TMEM138 TMEM141 TMEM147 TMEM14C TMEM160 TMEM165 TMEM175 TMEM179B TMEM186 TMEM203 TMEM214 TMEM222 TMEM223 TMEM231 TMEM25 TMEM277P TMEM33 TMEM35B TMEM41A TMEM41B TMEM42 TMEM70 TMEM79 TMEM87B
TMEM94 TMEM97 TMEM9B TMF1 TMPO TMSB10 TNFAIP1 TNFRSF10A TNFRSF10B TNFRSF13B TNFRSF13C TNFRSF17 TNFRSF18 TNFSF13 TNKS2 TNPO2 TOB1 TOB2 TOGARAM1 TOMM22 TOP3B TOR1A TOR1AIP2 TOR1B TOX4
TP53 TP53INP1 TP53RK TPCN1 TPD52 TPGS2 TPMT TPP1 TPRKB TRA2B TRAF4 TRAFD1 TRAP1 TRAPPC1 TRAPPC4 TREML2 TRIAP1 TRIM14 TRIM24 TRIM25 TRIM4 TRIM52 TRIM56 TRIM68 TRIP4
TRIP6 TRIT1 TRMT1 TRMT10C TRMT11 TRMT2A TRMT2B TRNT1 TRUB1 TSC22D4 TSEN15 TSEN2 TSEN34 TSG101 TSGA10 TSHZ2 TSLIG3A TSLIG3B TSLIG3C TSN TSNAXIP1 TSPAN17 TSPAN3 TSPYL1 TSTD1
TTC1 TTC13 TTC39C TTC9C TTLL4 TTLL9 TUBA1C TUBD1 TUBG2 TUBGCP4 TUBGCP5 TUBGCP6 TVP23B TXLNA TXN TXNDC16 TXNL4A TXNRD1 TYK2 TYW1B UACA UBA1 UBA3 UBA6-DT UBA7
UBAC2-AS1 UBALD1 UBAP1 UBAP2 UBB UBE2A UBE2C UBE2E2 UBE2E3 UBE2F UBE2F-SCLY UBE2G1 UBE2H UBE2I UBE2J1 UBE2L6 UBE2Z UBL3 UBL5 UBL7 UBOX5 UBR2 UBTD2 UBXN1 UBXN2B
UCHL5 UFL1 UGGT1 UGGT2 ULK3 UMPS UNC45A UNC50 UNC79 UPF3B UPP1 UQCC1 UQCRC1 UROD UROS USP12 USP13 USP19 USP22 USP36 USP38 USP45 USP53 UTP15 UTP23
VAMP4 VAV1 VAV2 VCAM1 VCF1 VCP VDAC1 VEGFA VEZT VKORC1 VMA21 VMP1 VNN2 VPS11 VPS16 VPS25 VPS29 VPS33A VPS35 VPS37B VPS41 VPS53 VPS72 VPS8 VRK1
VTRNA1-1 VTRNA1-2 VTRNA2-1 WASH5P WASH7P WASHC2A WASHC2C WASHC2EP WASHC4 WASHC5 WBP1 WDFY1 WDFY2 WDPCP WDR18 WDR24 WDR27 WDR35 WDR45B WDR53 WDR6 WDR77 WDR90 WDR93 WFDC3
WHRN WNT2 WRNIP1 XBP1 XPC XPO1 XRCC5 XRN2 XTBD1 XXYLT1 XYLB YAE1 YARS1 YBEY YIPF2 YKT6 YPEL2 YTHDC2 YTHDF2 YWHAH ZBED11 ZBED3 ZBED5 ZBED8L ZBTB1
ZBTB11 ZBTB17 ZBTB18 ZBTB21 ZBTB25 ZBTB26 ZBTB3 ZBTB32 ZBTB33 ZBTB4 ZBTB40 ZBTB8A ZC2HC1C ZC3H10 ZC3H12D ZC3H15 ZC3H4 ZC3HC1 ZCCHC9 ZDHHC24 ZDHHC4 ZDHHC7 ZDHHC9 ZEB1 ZFAND1
ZFAND2A ZFAND4 ZFP2 ZFP3 ZFP36 ZFP64 ZFP82 ZFR ZFYVE1 ZFYVE16 ZHX2 ZKSCAN3 ZKSCAN7 ZMAT3 ZMPSTE24 ZMYM1 ZMYND12 ZNF132 ZNF136 ZNF138 ZNF169 ZNF18 ZNF180 ZNF202 ZNF211
ZNF221 ZNF223 ZNF227 ZNF23 ZNF230 ZNF233 ZNF234 ZNF235 ZNF25 ZNF254 ZNF260 ZNF264 ZNF273 ZNF274 ZNF275 ZNF276 ZNF28 ZNF292 ZNF3 ZNF317 ZNF32 ZNF321P ZNF331 ZNF33B ZNF350
ZNF394 ZNF398 ZNF410 ZNF417 ZNF420 ZNF425 ZNF428 ZNF438 ZNF44 ZNF441 ZNF442 ZNF443 ZNF468 ZNF48 ZNF490 ZNF493 ZNF496 ZNF497 ZNF527 ZNF555 ZNF561 ZNF565 ZNF566 ZNF571 ZNF573
ZNF575 ZNF576 ZNF581 ZNF583 ZNF585A ZNF586 ZNF587 ZNF589 ZNF593 ZNF616 ZNF619 ZNF622 ZNF625 ZNF625-ZNF20 ZNF627 ZNF629 ZNF639 ZNF649 ZNF655 ZNF658 ZNF664 ZNF668 ZNF669 ZNF670 ZNF670-ZNF695
ZNF674 ZNF680 ZNF700 ZNF708 ZNF714 ZNF724 ZNF738 ZNF764 ZNF767P ZNF775 ZNF776 ZNF780B ZNF79 ZNF815P ZNF816 ZNF816-ZNF321P ZNF830 ZNF844 ZNF845 ZNF846 ZNF850 ZNG1A ZNRF2 ZSCAN16 ZSCAN2
ZSCAN21 ZSCAN31 ZSCAN9 ZSWIM1

Experiment (factor, cell type, genome): EBF1 GM12878 HG19
